Set: spindle microtubule (GO:0005876)
Species: Caenorhabditis elegans
Database: WormEnrichr library GO Cellular Component AutoRIF Predicted zscore
Set type: genes predicted for the term from their co-expression with genes already linked to it

Genes (200):
unc-71, ntl-2.2, rict-1, lem-4, mbtr-1, wago-1, Y48G1C.8, smc-4, ccep-97, srgp-1, mex-1, athp-2, sumv-1, smgl-2, F31F6.3, crml-1, mre-11, pig-1, Y57A10A.31, aspm-1, ced-3, arid-1, lin-54, nos-1, drp-1,
nasp-2, apr-1, let-99, npp-3, him-17, athp-1, dpy-28, bltp-2, sin-3, plk-1, gon-14, mip-2, sas-1, npp-10, Y77E11A.7, T19B4.5, smc-6, dsh-2, Y119C1A.1, ari-1.4, ubr-5, cyk-4, npp-15, tbcd-1, xpo-1,
T07C4.3, orc-1, imb-2, npp-14, set-9, hmp-2, ppm-1.D, spd-2, brf-1, Y24F12A.1, pold-1, cbd-1, kin-4, sup-17, npp-8, npp-6, cpb-3, T19H12.2, mes-4, K12D12.5, hira-1, F33E11.3, glp-1, emb-5, drsh-1,
lin-36, smc-3, ani-1, mcm-4, dut-1, snrp-200, him-1, gon-4, wdr-5.3, K09E3.7, cdc-25.1, swsn-7, memi-2, npp-21, tim-1, memi-1, citk-2, hcp-4, zyg-9, pash-1, tlk-1, mcm-10, top-2, isw-1, T16G12.6,
act-2, npp-7, sep-1, hcp-6, zwl-1, gsox-1, hcf-1, icp-1, unc-40, rmh-1, cye-1, let-711, rcor-1, nmy-2, mcd-1, scc-1, sqv-5, gei-6, apc-17, msh-6, F31F6.1, ect-2, C50F2.2, meg-4, ints-7,
pqn-59, H04D03.2, mel-28, B0511.12, par-3, lex-1, ubq-1, mcm-7, C32D5.10, C49F5.6, sur-2, Y53F4B.9, duo-1, dscc-1, zen-4, gld-3, ulp-2, dnsn-1, par-4, W04A8.6, ztf-20, F46B6.5, dna-2, wee-1.3, W06B4.1,
R09A8.2, nefr-1, hcp-1, trcs-2, D1044.6, C50B6.3, cdk-2, egg-6, C08F8.3, ctf-4, pole-1, gla-3, rnr-1, hcp-2, npp-5, prp-8, orc-4, mcm-3, zif-1, lin-35, meg-2, apc-1, rif-1.1, spt-16, ifet-1,
zyg-12, ced-9, F23D12.2, rod-1, klp-19, mcm-2, hat-1, scc-3, snpc-4, hrde-1, mut-7, rga-3, phf-10, sun-1, swsn-2.2, hsr-9, rsa-2, imb-3, efl-1, nemp-1, mat-1, F26G1.1, ergo-1, sftb-1, lin-5
